# Irinotecan Metabolism Pathway

Organism: Mus musculus
Source: SMPDB, Enrichment Map gene sets
Note: members projected from human orthologs

Genes (20):
Abcc1, Top1, Ces2h, Bche, Ppib, Abcc2, Pdia4, Cyp3a16, Pdia6, Hspa5, Pdia2, Dnajb11, Abcb1a, Ces1d, Ugt1a9, Hyou1, Erp29, Abcg2, Sdf2l1, Ugt1a1

Identifier: SMP0000600
